# interleukin-10 receptor activity

Organism: Sus scrofa
Source: Gene Ontology annotations
Aspect: molecular function
Evidence codes: IBA biological aspect of ancestor; IEA electronic annotation

Combining with interleukin-10 and transmitting the signal from one side of the membrane to the other to initiate a change in cell activity.

Genes annotated directly (2):
- IL10RA (interleukin 10 receptor subunit alpha): enables, IBA; IEA
- IL10RB (interleukin 10 receptor subunit beta): enables, IBA

Identifier: GO:0004920
Synonyms: IL-10 receptor activity; IL-10R
Parent terms: is a cytokine receptor activity
